Martinostat
Homo sapiens, Probes & Drugs

Targets (10):
- HDAC3 (histone deacetylase 3): inhibitor; biochemical pActivity 9.22
- HDAC2 (histone deacetylase 2): inhibitor; biochemical pActivity 8.7
- HDAC4 (histone deacetylase 4): inhibitor; biochemical pActivity 5.71
- HDAC9 (histone deacetylase 9): inhibitor
- HDAC10 (histone deacetylase 10): biochemical pActivity 8.38
- HDAC1 (histone deacetylase 1): inhibitor; biochemical pActivity 9.52
- HDAC8 (histone deacetylase 8): inhibitor; biochemical pActivity 6.12
- HDAC6 (histone deacetylase 6): inhibitor; biochemical pActivity 8.39
- HDAC7 (histone deacetylase 7): inhibitor
- HDAC5 (histone deacetylase 5): inhibitor; biochemical pActivity 6.45
